Organism: Saccharomyces cerevisiae S288C
Source: Alliance of Genome Resources disease annotations
Evidence codes: IEA electronic annotation

Associated genes (2):
- CCH1 (calcium channel protein CCH1): implicated via orthology, IEA based on CACNA1F (Hsa), Cacna1f (Rno)
- YVC1 (Yvc1p): implicated via orthology, IEA based on TRPV3 (Hsa)

Further genes annotated to more specific terms (3):
- GPA1 (guanine nucleotide-binding protein subunit alpha)
- GPA2 (guanine nucleotide-binding protein subunit alpha)
- STE4 (G protein subunit beta)

Disease: congenital stationary night blindness
A hereditary night blindness that is characterized by hemeralopia with a moderate loss of visual acuity and caused by defective photoreceptor-to-bipolar cell signaling with common ERG findings of reduced or absent b-waves and generally normal a-waves.
Identifier: DOID:0050534
Synonyms: congenital essential nyctalopia; congenital stationary night blindness, type 1; hemeralopia-myopia
Parent terms: is a physical disorder; is a myopia; is a hereditary night blindness
Child terms with annotated genes: congenital stationary night blindness 1G (2); congenital stationary night blindness autosomal dominant 3 (2); congenital stationary night blindness 1H (1); congenital stationary night blindness 2A (1)
